Organism: Homo sapiens
Source: miEAA, NPInter mature

microRNAs (2):
hsa-miR-193b-3p, hsa-miR-532-3p

microRNA set: NONHSAG017579
